# Ritscher-Schinzel syndrome

Organism: Saccharomyces cerevisiae S288C
Source: Alliance of Genome Resources disease annotations
Evidence codes: IEA electronic annotation

A syndrome characterized by craniofacial (prominent occiputal and forehead, hypertelorism, ocular coloboma, cleft palate), cerebellar (Dandy-Walker malformation, cerebellar vermis hypoplasia) and cardiac (tetralogy of Fallot, atrial and ventricular septal defects) anomalies.

Associated genes (1):
- DAL1 (allantoinase): implicated via orthology, IEA based on DPYSL5 (Hsa)

Identifier: DOID:0060565
Synonyms: 3C syndrome; CCC dysplasia; craniocerebellocardiac dysplasia; Dandy-Walker-like malformation with atrioventricular septal defect; RTSC
Parent terms: is a monogenic disease; is a atrial heart septal defect; is a Dandy-Walker syndrome; is a Multiple Abnormalities; is a Craniofacial Abnormalities
